GO0010035 response to inorganic substance
Rattus norvegicus, miEAA, miRWalk GO mature

microRNAs (13):
rno-miR-30d-5p, rno-miR-1-3p, rno-miR-29b-3p, rno-miR-30e-5p, rno-miR-21-5p, rno-miR-494-3p, rno-miR-133a-3p, rno-miR-15b-5p, rno-miR-30c-5p, rno-miR-16-5p, rno-miR-30a-5p, rno-miR-132-3p, rno-miR-30b-5p
